SLC25A20 (Homo sapiens): relations recorded in curated interaction databases

SLC25A20 interacts with ACOT9 (BioGRID) [PMID 31536960]; ACOX1 (BioGRID) [PMID 31536960]; ACTB (BioGRID) [PMID 31536960]; ALDH2 (BioGRID) [PMID 31536960]; ARL15 (IntAct/BioGRID) [PMID 28514442, 33961781]; ATP5MF (BioGRID) [PMID 31536960]; ATP5MG (BioGRID) [PMID 31536960]; ATP5MK (BioGRID) [PMID 31536960]; CCNF (BioGRID) [PMID 36114006]; CD3D (BioGRID) [PMID 33961781]; CFTR (IntAct) [PMID 36012204]; CLEC2D (IntAct/BioGRID) [PMID 28514442, 33961781]; CPQ (BioGRID) [PMID 33961781]; CRAT (BioGRID) [PMID 31536960]; CTDSP2 (BioGRID) [PMID 26186194]; CYB5R1 (BioGRID) [PMID 31536960]; CYB5R3 (BioGRID) [PMID 31536960]; DDX39A (BioGRID) [PMID 32393512]; ESR1 (BioGRID) [PMID 23178685]; FIS1 (BioGRID) [PMID 33961781]; GLMP (IntAct/BioGRID) [PMID 28514442, 33961781]; GNG5 (BioGRID) [PMID 31536960]; HADHA (BioGRID) [PMID 31536960]; HNRNPD (IntAct/BioGRID) [PMID 26496610]; HSPA2 (BioGRID) [PMID 31536960].
SLC25A20 interacts with HSPA8 (BioGRID) [PMID 31536960]; INS (BioGRID) [PMID 32457219]; ISLR (IntAct/BioGRID) [PMID 26186194, 28514442, 33961781]; JPT2 (IntAct/HPRD) [PMID 16169070]; KDM1A (BioGRID) [PMID 23178685]; KLK1 (BioGRID) [PMID 33961781]; KLK15 (IntAct/BioGRID) [PMID 26186194, 28514442]; LAMP2 (IntAct) [PMID 32814053]; LETM1 (BioGRID) [PMID 31536960]; LRRC25 (BioGRID) [PMID 33961781]; MGARP (BioGRID) [PMID 33961781]; MGST1 (BioGRID) [PMID 31536960]; MGST3 (BioGRID) [PMID 31536960]; MMP26 (IntAct/BioGRID) [PMID 28514442, 33961781]; MRAP2 (IntAct/BioGRID) [PMID 28514442, 33961781]; NIT1 (IntAct/BioGRID) [PMID 28514442, 33961781]; OCIAD2 (BioGRID) [PMID 31536960]; OGDH (BioGRID) [PMID 31536960]; PDE2A (BioGRID) [PMID 33087821]; POLR3E (IntAct/BioGRID) [PMID 28514442, 33961781]; PRDX2 (BioGRID) [PMID 31536960]; PREB (BioGRID) [PMID 31536960]; RAB1A (BioGRID) [PMID 31536960]; RAB7A (BioGRID) [PMID 31536960]; RAMP3 (BioGRID) [PMID 33961781].
SLC25A20 interacts with SCCPDH (BioGRID) [PMID 31536960]; SFXN1 (BioGRID) [PMID 31536960]; SGTB (IntAct/BioGRID) [PMID 26496610]; SLC25A1 (BioGRID) [PMID 31536960]; SLC25A3 (BioGRID) [PMID 31536960]; SLC25A5 (BioGRID) [PMID 26344197]; SLC25A6 (BioGRID) [PMID 26344197]; SYNCRIP (IntAct/BioGRID) [PMID 26496610]; TMEM205 (BioGRID) [PMID 31536960]; TOMM40 (BioGRID) [PMID 31536960]; TOMM5 (BioGRID) [PMID 31536960]; VDAC1 (BioGRID) [PMID 31536960]; VDAC2 (BioGRID) [PMID 31536960]; VDAC3 (BioGRID) [PMID 31536960]; WDR5 (BioGRID) [PMID 33022573].